GO term: oxidoreductase activity, acting on the aldehyde or oxo group of donors, NAD or NADP as acceptor
Species: Candida albicans SC5314
Database: Gene Ontology annotations
Description: Catalysis of an oxidation-reduction (redox) reaction in which an aldehyde or ketone (oxo) group acts as a hydrogen or electron donor and reduces NAD or NADP.
Identifier: GO:0016620
Parent terms: is a oxidoreductase activity, acting on the aldehyde or oxo group of donors
Child terms with annotated genes: N-acetyl-gamma-glutamyl-phosphate reductase (NADP+) activity (1); aldehyde dehydrogenase [NAD(P)+] activity (10); aspartate-semialdehyde dehydrogenase (NADP+) activity (1); glutamate-5-semialdehyde dehydrogenase (NADP+) activity (1); methylmalonate-semialdehyde dehydrogenase (acylating, NAD+) activity (1); succinate-semialdehyde dehydrogenase [NAD(P)+] activity (3); glyceraldehyde-3-phosphate dehydrogenase (phosphorylating, [NAD(P)+] ) activity (1)
Aspect: molecular function
Evidence codes: IEA electronic annotation

Genes annotated directly: enables, IEA (10):
CAALFM_C702010CA, MSC7, CAALFM_C100410CA, CAALFM_C103440CA, PRO2, PUT2, ALD6, ALD5, CAALFM_C303470WA, HOM2

Further genes annotated to more specific terms (5):
ARG5,6, CAALFM_CR04870CA, LYS2, TDH3, UGA2
